Relations of Homo sapiens ZNF781 in MSigDB transcription factor motif sets, through Pathway Commons

ZNF781 has its expression controlled by FOXO4; GATA6.